Organism: Homo sapiens
Source: miEAA, GO Annotations indirect mature

microRNAs (74):
- hsa-miR-338-3p
- hsa-miR-6893-5p
- hsa-miR-6780a-5p
- hsa-miR-6805-3p
- hsa-miR-548a-3p
- hsa-miR-30c-2-3p
- hsa-miR-1267
- hsa-miR-548az-3p
- hsa-miR-4433a-3p
- hsa-miR-30c-1-3p
- hsa-miR-3689c
- hsa-miR-6808-5p
- hsa-miR-570-3p
- hsa-miR-3652
- hsa-miR-3689a-3p
- hsa-miR-6883-5p
- hsa-miR-367-5p
- hsa-miR-875-3p
- hsa-miR-6089
- hsa-miR-6864-3p
- hsa-miR-6779-5p
- hsa-miR-8055
- hsa-miR-887-5p
- hsa-miR-7106-5p
- hsa-miR-924
- hsa-miR-4666a-5p
- hsa-miR-431-5p
- hsa-miR-4728-5p
- hsa-miR-5698
- hsa-miR-4294
- hsa-miR-4423-5p
- hsa-miR-1288-5p
- hsa-miR-4310
- hsa-miR-6501-5p
- hsa-miR-122-5p
- hsa-miR-504-3p
- hsa-miR-3689b-3p
- hsa-miR-4768-3p
- hsa-miR-940
- hsa-miR-4514
- hsa-miR-548f-3p
- hsa-miR-4536-3p
- hsa-miR-129-5p
- hsa-miR-30b-3p
- hsa-miR-3672
- hsa-miR-6500-3p
- hsa-miR-1910-3p
- hsa-miR-7157-5p
- hsa-miR-4692
- hsa-miR-548ar-3p
- hsa-miR-744-3p
- hsa-miR-3913-5p
- hsa-miR-5689
- hsa-miR-548b-3p
- hsa-miR-6788-5p
- hsa-miR-6511a-5p
- hsa-miR-1273h-5p
- hsa-miR-548e-3p
- hsa-miR-3194-3p
- hsa-miR-1827
- hsa-miR-4511
- hsa-miR-3122
- hsa-miR-4430
- hsa-miR-450a-1-3p
- hsa-miR-149-3p
- hsa-miR-3135b
- hsa-miR-7977
- hsa-miR-6785-5p
- hsa-miR-6849-3p
- hsa-miR-5093
- hsa-miR-3614-5p
- hsa-miR-6799-5p
- hsa-miR-5691
- hsa-miR-6513-5p

microRNA set: cytidylyltransferase activity (GO:0070567)
